Set: peptides
Species: Homo sapiens
Database: Harmonizome dataset GeneRIF Biological Term Annotations
Set type: biological term
Association: gene-biological term associations from literature-supported statements describing functions of genes
Measurement: association by literature curation

Genes (556):
KISS1, CREBBP, DDR1, DCN, CD81, H2BC7, DLG2, RXFP2, PEPD, PRDX3, MAGEA3, DSG1, GH1, PCSK5, GNLY, CDH5, HSPA4, CR1, SCT, HSPA8, HES1, TFPI, DLG4, GYPA, SPAG11B,
CLEC7A, CBX3, TTK, SNCA, TGM2, BRD2, IGF2, APOH, HLA-DQB1, IL10, F2R, KCNQ1, BMF, DCD, CTSD, BAX, H1-3, MIP, CIB1, SLC31A1, WDR5, NPM1, HLA-DQB2, F2RL3, CRH,
NPPA, HSPD1, PLSCR1, FGG, FCGR2A, CTSB, ABCB1, SRA1, ITGAM, CSNK2A1, ACHE, GPHN, ITGA2B, NOD2, LAIR2, CCK, APP, TACR2, GAA, RAPH1, PEX5, MRTFA, BARD1, TMPRSS15, STK4,
HRK, LAIR1, PIN1, TLR4, NCK1, TLR2, SYTL1, CTSS, QRFP, IDE, PLSCR3, INSL4, ADCYAP1, LRP1, HTT, H1-5, BID, MTRNR2L9, ACE2, GYS1, G6PC2, SMARCA4, TGFB2, CNR1, KLK5,
ADM, SEMG2, FOLH1, DPP4, HLA-A, NCK2, CRHR1, SDCBP, TAPBP, NOTCH1, TGFBI, PSMB8, NPBWR1, TAX1BP3, CCR3, NRP1, KCNA3, EPHB6, DEFA1, ELAVL4, RLN2, SPPL2A, PSMB5, PREP, PTHLH,
FGB, ELANE, A2M, UTS2R, CXCR4, ASIC1, H2BC10, VDAC1, TIMP2, HAMP, F2, TF, MME, EPHB2, PSIP1, CDK2, RPS6, GCG, EPHB1, AGT, TIMM50, ADORA2A, H2BC11, PICALM, CTSC,
HCK, DEFB1, POU5F1, KLK7, APOC2, HCRTR2, CPO, NEK9, SEMG1, TMSB4X, TAP1, BCL2L11, ATP6AP2, NPY, FCGR1A, MIR126, TNKS2, MMP3, ACP3, TAP2, RAMP3, RXFP3, STATH, DCBLD2, IGF1R,
DSG3, VIP, PIGR, HK1, H1-1, BCAP31, LTF, SLCO1B3, FLT1, NR3C2, LEP, SH3KBP1, TLR3, ATP5MC1, NPBWR2, FURIN, ESR1, SULF1, CKLF, SPPL2C, HLA-DRB1, MAPK1, MDC1, RARRES2, TAS2R8,
GRIN1, INSL3, GP9, RB1, LILRA3, YAP1, PLSCR4, TM2D1, CRYGS, H1-2, MST1, MAGI1, CD8A, HSPA9, HIF1A, NDST1, CX3CL1, SCN5A, MTRNR2L1, RXFP1, KDM4A, CD74, VGF, HTN3, CHGA,
G6PD, MMP9, H2BC12, FBN1, NOS3, ADRA2A, H3C15, NEWENTRY, TFRC, ZP3, TFF1, HLA-E, CBL, HCRT, IL13, APOE, SDC1, STIP1, ANPEP, ERBB2, ABCE1, MC1R, SMN1, MTRNR2L3, MTRNR2L4,
TAC1, ITM2B, CHAF1A, RXRA, RNASE7, COL18A1, EGFR, SLCO1B1, PDGFB, HM13, KCNE1, APLP2, CHRNE, MAGEC2, DLAT, RLN3, AZU1, SORL1, APLP1, KRT6A, MAGEC1, MUC2, CD300LF, GP6, FGA,
EPHA2, ELN, AVP, HSP90B1, TXNDC5, P4HB, XBP1, TFF2, FN1, GJB1, AFP, STUB1, PPARG, MLN, GRB2, IAPP, F12, CXCL8, TGFB1, LCAT, CALCA, GJA1, SPP1, PLSCR2, BCL2,
ITGB1, IFNG, AMPH, H2BC8, REN, CTAG2, BCL2L1, IL33R, IGF1, EPOR, FGF2, UBE2F, GRN, RPTOR, CTAG1B, UBE3A, IGFBP3, HLA-B, MUC1, F2RL1, AFDN, KDM5B, PTGS2, GLCE, NOD1,
RGMA, MCL1, DEFA3, LVRN, ANXA1, PENK, NPPB, PCSK7, BIRC5, COL25A1, PMEL, CSF3, CPD, TPST1, GRP, IGFBP5, SERPINA1, F3, ADCYAP1R1, FCER2, TP53, ZDHHC17, TMSB10, ERAP1, TTR,
FPR1, KIF2C, AOPEP, CD44, JMJD6, GIPR, DNAJB6, MAPK14, APLN, PAPPA, NR5A2, TAS1R2, DIABLO, ESR2, CCR5, CYBA, MTRNR2L2, ABCA1, FBXO32, TNFRSF10B, AR, GPC3, IL22, BCR, ACTG1,
F8, MLANA, TAS1R3, NEB, H2BC21, CASR, ITGB3, UBE2D1, TRIM63, IKBKG, MTRNR2L5, ALB, LY75, ITGA2, MAGEA1, EPB41, DLG1, H2BC6, PTH1R, CXCR1, ACE, PLA2G2A, SELPLG, F10, UBE2M,
GHRL, TRA, CRYAA, TNFSF10, TGFB3, APOB, IGF2BP3, TFF3, PTK2, INS, MTRNR2L7, LY6K, GIP, CD36, KLK3, PPARGC1A, POMC, SP1, MYD88, GRK7, EP300, TARP, PLAU, BIRC7, UCN,
MTRNR2L10, SFTPB, H2BC4, NPR3, CRYBB1, KISS1R, SERPINE1, AKT1, TG, ALCAM, HCN1, GLP1R, CCL20, SPX, ADIPOQ, NPR1, TNNI3, APLNR, KRAS, MMP14, SPPL2B, SPARC, LNPEP, SUMO1, ZNF24,
NTS, SPPL3, TRB, CAV3, SST, THBS1, PYY, LRP1B, STAT3, IL5, TPP2, TOR2A, PI3, SDC4, MSLN, DEFB103A, GHRH, MAPT, EDN1, SPHK1, MCAM, CAMP, SDC2, TPSAB1, PDIA2,
ERAP2, TLE1, TPST2, SOD1, NRXN1, EPHB4, LYZ, ABCB9, BAK1, DCUN1D1, CRYAB, HCRTR1, DEFB4A, PCNA, RAMP2, VIM, CALCRL, BACE1, DEFB103B, UTY, C19orf33, THOP1, NXF1, TEAD1, CXCR2,
CARTPT, GP1BA, DMBT1, ACKR2, L3MBTL2, CUL9, BCHE, NPPC, CD59, CRCP, GSK3A, DYNLL1, MTRNR2L8, PRKCD, FAP, IL4R, IL3, MIF, MBTPS1, ABCG2, SETD7, TNF, TYR, MTRNR2L6, PRNP,
GAD2, PPBP, EPO, HLA-DMB, NCOA2, HLA-DQA1, XPO1, PLG, TRD, HLA-DRB4, APBB1, SCML2, BRCA1, TAS2R39, SNAP23, WAS, UCHL1, COTL1, GRB7, HPSE, GLB1, ITGB2, PSEN1, PRTN3, UCN2,
GP1BB, MMP2, HMGB1, GAPDH, UCN3, KAT2B
